# Squamous epithelial cell

Organism: Homo sapiens
Source: miEAA, Published cell specific mature

microRNAs (2):
hsa-miR-34a-5p, hsa-miR-1277-5p
